Cajal-Retzius cells, Brain
Homo sapiens, singleCellBase

Papers: CellSIUS provides sensitive and specific detection of rare cell populations from complex single-cell RNA-seq data | Single-cell-resolution transcriptome map of Human, chimpanzee, bonobo, and macaque brains
Tissue: Brain

Markers, PMID 31315641 (4):
- RELN (reelin)
- SEMA3E (semaphorin 3E)
- PCDH11X (protocadherin 11 X-linked)
- BTG1 (BTG anti-proliferation factor 1)

Markers, PMID 32424074 (1):
RELN
